# TEAD1 (TEA domain transcription factor 1)

Organism: Homo sapiens
Source: TransmiR v3, ChIP-seq

Level 1: binding at a predicted promoter (292):
hsa-mir-3145, hsa-mir-16-1, hsa-mir-4701, hsa-mir-5092, hsa-mir-6872, hsa-mir-4479, hsa-mir-587, hsa-mir-106b, hsa-mir-3150b, hsa-mir-6132, hsa-mir-2355, hsa-mir-3920, hsa-mir-6853, hsa-mir-153-1, hsa-mir-3688-2, hsa-mir-371b, hsa-mir-548aj-1, hsa-mir-635, hsa-mir-466, hsa-mir-550a-2, hsa-mir-1293, hsa-mir-1226, hsa-mir-2682, hsa-mir-93, hsa-mir-151a,
hsa-mir-6083, hsa-mir-296, hsa-mir-4495, hsa-mir-27b, hsa-mir-181c, hsa-mir-1224, hsa-mir-24-1, hsa-mir-4696, hsa-mir-6889, hsa-mir-4710, hsa-mir-541, hsa-mir-4695, hsa-mir-10393, hsa-mir-345, hsa-mir-486-2, hsa-mir-4486, hsa-mir-6778, hsa-mir-3940, hsa-mir-4773-2, hsa-mir-3151, hsa-mir-6738, hsa-mir-1263, hsa-mir-4803, hsa-mir-3614, hsa-mir-1469,
hsa-mir-7161, hsa-mir-8060, hsa-let-7a-1, hsa-mir-1305, hsa-mir-4263, hsa-mir-3529, hsa-mir-6876, hsa-mir-3680-2, hsa-mir-3913-2, hsa-mir-4465, hsa-mir-885, hsa-mir-1972-2, hsa-mir-377, hsa-mir-6779, hsa-mir-7849, hsa-mir-3936, hsa-mir-4999, hsa-mir-548aq, hsa-mir-3648-1, hsa-mir-10396b, hsa-mir-143, hsa-mir-3978, hsa-mir-656, hsa-mir-3621, hsa-mir-422a,
hsa-mir-221, hsa-let-7f-1, hsa-mir-203b, hsa-mir-5093, hsa-mir-298, hsa-mir-6737, hsa-mir-381, hsa-mir-7108, hsa-mir-181b-2, hsa-mir-1843, hsa-mir-3605, hsa-mir-3128, hsa-mir-9986, hsa-mir-1258, hsa-mir-6757, hsa-mir-649, hsa-mir-181a-2, hsa-mir-6724-3, hsa-mir-4492, hsa-mir-6860, hsa-mir-1910, hsa-mir-8078, hsa-mir-3913-1, hsa-mir-4722, hsa-mir-25,
hsa-mir-10526, hsa-mir-10396a, hsa-mir-4737, hsa-mir-4432, hsa-mir-548u, hsa-mir-6800, hsa-mir-4460, hsa-mir-4725, hsa-mir-6084, hsa-mir-126, hsa-mir-340, hsa-mir-6081, hsa-let-7d, hsa-mir-4440, hsa-mir-125b-2, hsa-mir-6799, hsa-mir-410, hsa-mir-6505, hsa-mir-1185-1, hsa-mir-6835, hsa-mir-4429, hsa-mir-4441, hsa-mir-7-3, hsa-mir-187, hsa-mir-6513,
hsa-mir-5590, hsa-mir-551a, hsa-mir-569, hsa-mir-1243, hsa-mir-8063, hsa-mir-655, hsa-mir-7107, hsa-mir-4676, hsa-mir-548z, hsa-mir-369, hsa-mir-6780a, hsa-mir-365b, hsa-mir-6859-1, hsa-mir-1181, hsa-mir-4758, hsa-mir-6724-4, hsa-mir-4437, hsa-mir-1250, hsa-mir-5698, hsa-mir-184, hsa-mir-548ap, hsa-mir-564, hsa-mir-616, hsa-mir-642b, hsa-mir-9851,
hsa-mir-4672, hsa-mir-99a, hsa-mir-125b-1, hsa-mir-10401, hsa-mir-222, hsa-mir-4632, hsa-mir-6773, hsa-mir-6782, hsa-mir-412, hsa-mir-6789, hsa-mir-137, hsa-mir-3922, hsa-mir-12121, hsa-mir-7850, hsa-mir-338, hsa-mir-5580, hsa-mir-652, hsa-mir-3124, hsa-mir-487b, hsa-mir-1284, hsa-mir-608, hsa-mir-581, hsa-mir-4257, hsa-mir-6883, hsa-mir-15b,
hsa-mir-4750, hsa-mir-8059, hsa-mir-653, hsa-mir-3196, hsa-mir-3664, hsa-mir-9902-2, hsa-mir-6753, hsa-mir-6090, hsa-mir-7845, hsa-mir-5684, hsa-mir-5694, hsa-mir-4761, hsa-mir-548v, hsa-mir-615, hsa-mir-4678, hsa-mir-889, hsa-mir-6829, hsa-mir-874, hsa-mir-12136, hsa-mir-3143, hsa-mir-9898, hsa-mir-1227, hsa-mir-3648-2, hsa-mir-12128, hsa-mir-23b,
hsa-mir-4258, hsa-mir-5002, hsa-mir-550b-2, hsa-mir-3926-2, hsa-mir-12122, hsa-mir-4668, hsa-mir-550b-1, hsa-mir-646, hsa-mir-661, hsa-mir-489, hsa-mir-3919, hsa-mir-6724-1, hsa-mir-6809, hsa-mir-629, hsa-mir-4720, hsa-mir-548e, hsa-mir-3171, hsa-mir-409, hsa-mir-6510, hsa-mir-4279, hsa-mir-16-2, hsa-mir-7846, hsa-mir-626, hsa-mir-1302-10, hsa-mir-548k,
hsa-mir-4511, hsa-mir-5192, hsa-mir-4256, hsa-mir-15a, hsa-mir-7705, hsa-mir-3680-1, hsa-mir-4669, hsa-mir-4499, hsa-mir-1267, hsa-mir-181d, hsa-mir-1185-2, hsa-mir-101-2, hsa-mir-1290, hsa-mir-3619, hsa-mir-4739, hsa-mir-580, hsa-mir-8082, hsa-mir-3198-1, hsa-mir-2467, hsa-mir-6846, hsa-mir-4260, hsa-mir-4470, hsa-mir-4799, hsa-mir-9718, hsa-let-7c,
hsa-mir-6859-2, hsa-mir-3198-2, hsa-mir-6775, hsa-mir-3929, hsa-mir-145, hsa-mir-6810, hsa-mir-6886, hsa-mir-6745, hsa-mir-107, hsa-mir-4793, hsa-mir-544a, hsa-mir-657, hsa-mir-8086, hsa-mir-3155a, hsa-mir-548j, hsa-mir-6724-2, hsa-mir-6730, hsa-mir-4472-2, hsa-mir-335, hsa-mir-4420, hsa-mir-8087, hsa-mir-10527, hsa-mir-3908, hsa-mir-6891, hsa-mir-7702,
hsa-mir-6731, hsa-mir-6772, hsa-mir-603, hsa-mir-12125, hsa-mir-4505, hsa-mir-5087, hsa-mir-3613, hsa-mir-12123, hsa-mir-4670, hsa-mir-4530, hsa-mir-6508, hsa-mir-4802, hsa-mir-30a, hsa-mir-539, hsa-mir-4742, hsa-mir-4648, hsa-mir-3156-3

Level 2: binding at a promoter supported by high-throughput data (116):
hsa-let-7a-2, hsa-let-7a-3, hsa-let-7b, hsa-let-7i, hsa-mir-100, hsa-mir-1237, hsa-mir-1248, hsa-mir-1278, hsa-mir-1282, hsa-mir-1286, hsa-mir-1287, hsa-mir-1303, hsa-mir-1306, hsa-mir-130a, hsa-mir-17, hsa-mir-18a, hsa-mir-1915, hsa-mir-19a, hsa-mir-19b-1, hsa-mir-203a, hsa-mir-208b, hsa-mir-20a, hsa-mir-21, hsa-mir-2278, hsa-mir-26a-2,
hsa-mir-28, hsa-mir-2909, hsa-mir-29a, hsa-mir-29b-1, hsa-mir-301a, hsa-mir-3064, hsa-mir-30b, hsa-mir-30c-1, hsa-mir-30d, hsa-mir-30e, hsa-mir-3115, hsa-mir-3121, hsa-mir-3134, hsa-mir-3136, hsa-mir-3146, hsa-mir-3150a, hsa-mir-3161, hsa-mir-3162, hsa-mir-3618, hsa-mir-3650, hsa-mir-3654, hsa-mir-3910-2, hsa-mir-3938, hsa-mir-4293, hsa-mir-4306,
hsa-mir-4307, hsa-mir-4421, hsa-mir-4435-1, hsa-mir-4435-2, hsa-mir-4458, hsa-mir-4485, hsa-mir-4506, hsa-mir-4517, hsa-mir-4519, hsa-mir-454, hsa-mir-4651, hsa-mir-4658, hsa-mir-4663, hsa-mir-4664, hsa-mir-4666a, hsa-mir-4706, hsa-mir-4727, hsa-mir-4728, hsa-mir-4738, hsa-mir-4763, hsa-mir-4774, hsa-mir-4781, hsa-mir-5000, hsa-mir-5009, hsa-mir-5047,
hsa-mir-5094, hsa-mir-548aa-2, hsa-mir-548d-1, hsa-mir-548l, hsa-mir-548o-2, hsa-mir-561, hsa-mir-5692b, hsa-mir-5702, hsa-mir-571, hsa-mir-584, hsa-mir-589, hsa-mir-590, hsa-mir-591, hsa-mir-6070, hsa-mir-612, hsa-mir-636, hsa-mir-6500, hsa-mir-6504, hsa-mir-6512, hsa-mir-6516, hsa-mir-6728, hsa-mir-6729, hsa-mir-6752, hsa-mir-6786, hsa-mir-6802,
hsa-mir-6803, hsa-mir-6804, hsa-mir-6816, hsa-mir-6827, hsa-mir-6831, hsa-mir-6832, hsa-mir-6843, hsa-mir-6847, hsa-mir-6851, hsa-mir-6859-3, hsa-mir-6875, hsa-mir-6879, hsa-mir-6893, hsa-mir-7854, hsa-mir-92a-1, hsa-mir-934
